Lysosome-associated membrane glycoprotein 2 (LAMP2)
Therapeutic Target Database, clinical trial target

Gene: LAMP2
Synonyms: LAMP-2; Lysosome-associated membrane protein 2; CD107 antigen-like family member B; LGP-96; DE   AltName: CD_antigen=CD107b
Function: Plays an important role in chaperone-mediated autophagy, a process that mediates lysosomal degradation of proteins in response to various stresses and as part of the normal turnover of proteins with a long biological half-live. Functions by binding target proteins, such as GAPDH and MLLT11, and targeting them for lysosomal degradation. Plays a role in lysosomal protein degradation in response to starvation (By similarity). Required for the fusion of autophagosomes with lysosomes during autophagy. Cells that lack LAMP2 express normal levels of VAMP8, but fail to accumulate STX17 on autophagosomes, which is the most likely explanation for the lack of fusion between autophagosomes and lysosomes. Required for normal degradation of the contents of autophagosomes. Required for efficient MHCII-mediated presentation of exogenous antigens via its function in lysosomal protein degradation; antigenic peptides generated by proteases in the endosomal/lysosomal compartment are captured by nascent MHCII subunits. Is not required for efficient MHCII-mediated presentation of endogenous antigens.

Drugs by highest clinical status
Phase 1: RP-A501
